nucleosome
Candida albicans SC5314, Gene Ontology annotations

A complex comprised of DNA wound around a multisubunit core and associated proteins, which forms the primary packing unit of DNA into higher order structures.

Identifier: GO:0000786
Parent terms: is a protein-DNA complex; part of chromatin
Child terms with annotated genes: CENP-A containing nucleosome (3)
Aspect: cellular component
Evidence codes: IBA biological aspect of ancestor; IEA electronic annotation

Genes annotated directly (3):
- HTA3 (histone H2AZ): part of, IEA; IBA
- HTA2 (histone H2A): part of, IEA; IBA
- HTA1 (Hta1p): part of, IEA; IBA

Genes annotated directly: part of, IEA (7):
CAALFM_C104180WA, HHF1, HHF22, HHO1, HHT1, HHT2, HHT21

Further genes annotated to more specific terms (1):
CSE4
